Relations of Homo sapiens SLC9A7 in MSigDB transcription factor motif sets, through Pathway Commons

SLC9A7 has its expression controlled by E2F1; E2F4; EGR1; ESRRA; JUN; MTF1; MYB; MYOD1; POU2F1; SF1; SP1; TCF3; TFDP1; TFDP2; ZBTB14; ZEB1.